F2rl1
Mus musculus, miEAA, miRTarBase mature

microRNAs (3):
- mmu-miR-362-3p
- mmu-miR-466q
- mmu-miR-329-3p
